negative regulation of cGAS/STING signaling pathway
Xenopus laevis, Gene Ontology annotations

Any process that stops, prevents or reduces the frequency, rate or extent of cGAS/STING signaling pathway.

Identifier: GO:0160049
Parent terms: is a negative regulation of cytoplasmic pattern recognition receptor signaling pathway
Regulates: negatively regulates cGAS/STING signaling pathway
Aspect: biological process
Evidence codes: ISS sequence or structural similarity

Genes annotated directly (1):
- spsb3.L (splA/ryanodine receptor domain and SOCS box containing 3 L homeolog): acts upstream of or within, ISS
